Gene list: PMC5189935-pmed.1002201.s013.xlsx-HR-HER2- Deletion-12Q13 12 ERBB2
Species: Homo sapiens
Database: Enrichr library Rummagene kinases
Study: PMC5189935
Set type: gene sets mined from supplementary tables of open-access papers
Resource: https://rummagene.com/

Genes (310):
POU6F1 PTGES3 RPS26P11 RDH5 WNT1 ARF3 FAM186A DPY19L2P1 OR6C3 HOXC6 ANKRD52 CD63 SLC38A4 KRT82 TMBIM6 PRKAG1 SLC61A1 FAIM2 KRT6C HOXC13 IRAK4 GLS2 AQP2 PA2G4 TAC3
KRT81 CYP27B1 KIF5A NEUROD4 FMNL3 SARNP TSFM PRICKLE1 ACKR5 KRT1 KRT72 MARCHF9 RDH16 GXYLT1 TUBA1B RXYLT1 NEMP1 USP15 SCN8A COX14 DAZAP2 LALBA CSRNP2 SOAT2 KANSL2
EIF4B ADCY6 KRT5 LIMA1 OR6C75 NCKAP5L KIF21A SDR9C7 ATP23 ATF1 KRT8 FAM186B STAC3 SUOX OR6C2 ANKRD33 BLOC1S1 LRIG3 AVPR1A TMPRSS12 RAPGEF3 IKZF4 DDX23 CS WNT10B
ESYT1 ZC3H10 OR6C70 MYL6 AVIL EEF1AKMT3 BIN2 CALCOCO1 KRT7 KRT6B OR6C1 LARP4 TAMALIN LMBR1L ASIC1 SPATS2 TFCP2 PPM1H SLC38A1 GDF11 METTL1 VDR CCNT1 PKP2 R3HDM2
ESPL1 ZNF385A HOXC12 NXPH4 NR4A1 SPRYD3 PDZRN4 SP7 CSAD C1QL4 COXFA4L2 ATP5MC2 PFKM CNTN1 HNRNPA1 STAT2 TROAP SMUG1 KRT77 SRGAP1 PRPF40B PRR13 ATP5F1B TARBP2 GALNT6
COQ10A INHBC KCNH3 RNF41 KRT2 MON2 DTX3 PCBP2 LETMD1 ITGB7 SPRYD4 KRT4 NABP2 PDE1B ATF7 KRT83 IGFBP6 DGKA RHEBL1 IL23A SMARCC2 SLC16A7 SLC4A8 MYO1A YARS2
MCRS1 ITGA7 SENP1 RAB5B TBC1D30 ARHGAP9 RPAP3 KRT18 KRT84 NACA CTDSP2 GNS PPP1R1A ABCD2 CERS5 TNS2 ANP32D HOXC11 H1-7 CPNE8 SP1 B4GALNT1 NELL2 DBX2 ZBTB39
AAAS APOF HOXC9 DNAJC22 CACNB3 ACVR1B DNAJC14 NCKAP1L BCDIN3D RPS26 KRT86 HOXC8 HNRNPA1L3 DPY19L2P2 TMEM106C MBD6 NPFF GPD1 SMARCD1 STAT6 OR6C6 DCTN2 ARID2 PPHLN1 HOXC4
HOXC10 ERBB3 KRT79 TUBA1A KRT71 RASSF3 HSD17B6 LRRK2 MYG1 OR10AD1 PUS7L LRP1 RBMS2 COPZ1 AMIGO2 DNM1L ALG10 PRPH GTSF1 MYL6B TWF1 KICS2 YAF2 KRT80 CELA1
OR9K2 KRT76 PCED1B AMHR2 CBX5 ADAMTS20 TMEM117 NAB2 TUBA1C ALG10B OR6C74 GLI1 ORMDL2 FIGNL2 HIGD1C PMEL OR10P1 ANO6 SLC38A2 AGAP2 CDK4 FKBP11 HDAC7 CNPY2 DIP2B
PRIM1 DHH AQP5 PYM1 KRT85 SLC48A1 MAP3K12 KRT74 XPOT KRT78 SCAF11 CCDC184 TIMELESS RND1 ENDOU SMAGP PFDN5 ZNF740 SLC2A13 ZNF641 AQP6 OR6C65 ITGA5 MIP PAN2
SLC39A5 SHMT2 PIP4K2C DDN RACGAP1 ZCRB1 MMP19 KRT75 HNRNPA1L2 DPY19L2 KRT6A TBK1 ARHGEF25 INHBE SYT10 ACVRL1 OR6C76 HOXC5 DDIT3 SLC11A2 TESPA1 NFE2 DRC2 BAZ2A ASB8
CDK2 KRT73 FGD4 TSPAN31 OS9 GPR84 TAFA2 ATG101 RARG COL2A1
